Compound: compound 11 [PMID: 41150938]
Species: Homo sapiens
Database: Probes & Drugs

Targets (6):
- HDAC8 (histone deacetylase 8): inhibitor; biochemical pActivity 5.44
- CA1 (carbonic anhydrase 1): inhibitor; biochemical pActivity 6.84
- CA9 (carbonic anhydrase 9): inhibitor; biochemical pActivity 7.51
- CA12 (carbonic anhydrase 12): inhibitor; biochemical pActivity 8.14
- HDAC3 (histone deacetylase 3): inhibitor; biochemical pActivity 6.68
- CA2 (carbonic anhydrase 2): inhibitor; biochemical pActivity 8.13
